GO term: establishment or maintenance of epithelial cell apical/basal polarity
Species: Homo sapiens
Database: Gene Ontology annotations
Description: Any cellular process that results in the specification, formation or maintenance of the apicobasal polarity of an epithelial cell.
Identifier: GO:0045197
Parent terms: is a establishment or maintenance of apical/basal cell polarity
Child terms with annotated genes: establishment of epithelial cell apical/basal polarity (9); maintenance of epithelial cell apical/basal polarity (5)
Aspect: biological process
Evidence codes: IBA biological aspect of ancestor; IDA direct assay; ISS sequence or structural similarity; NAS non-traceable author statement; TAS traceable author statement

Genes annotated directly (20):
- DLG5 (discs large MAGUK scaffold protein 5): involved in, NAS PMID:23397623
- PRKCI (protein kinase C iota): involved in, IDA PMID:11257119; TAS PMID:14676191
- PALS1 (protein associated with LIN7 1, MAGUK p55 family member): involved in, NAS PMID:19625503; NAS PMID:26404741; NAS PMID:28424578; IBA
- MTCL1 (microtubule crosslinking factor 1): involved in, ISS; IBA
- CRB3 (crumbs cell polarity complex component 3): involved in, NAS PMID:19625503
- PATJ (PATJ crumbs cell polarity complex component): involved in, NAS PMID:19625503; NAS PMID:26404741; NAS PMID:28424578
- PARD3 (par-3 family cell polarity regulator): involved in, IDA PMID:11257119; IBA
- CRB2 (crumbs cell polarity complex component 2): involved in, NAS PMID:26404741; IBA
- SCRIB (scribble planar cell polarity protein): involved in, NAS PMID:23397623; IBA
- DLG2 (discs large MAGUK scaffold protein 2): involved in, NAS PMID:23397623; IBA
- DLG4 (discs large MAGUK scaffold protein 4): involved in, NAS PMID:23397623
- DLG3 (discs large MAGUK scaffold protein 3): involved in, NAS PMID:23397623; IBA
- LLGL1 (LLGL scribble cell polarity complex component 1): involved in, NAS PMID:23397623
- PARD3B (par-3 family cell polarity regulator beta): involved in, IBA
- LRRC7 (leucine rich repeat containing 7): involved in, IBA
- MARK2 (microtubule affinity regulating kinase 2): involved in, IDA PMID:15324659
- PARD6A (par-6 family cell polarity regulator alpha): involved in, IDA PMID:11257119
- LLGL2 (LLGL scribble cell polarity complex component 2): involved in, NAS PMID:23397623
- CRB1 (crumbs cell polarity complex component 1): involved in, NAS PMID:28424578; IBA
- DLG1 (discs large MAGUK scaffold protein 1): involved in, NAS PMID:23397623; IBA

Complexes and other annotated entities (14):
- Scribble cell polarity complex, DLG2-LLGL1-SCRIB variant: involved in, NAS PMID:23397623
- CRUMBS2-PALS1-PATJ cell polarity complex: involved in, NAS PMID:26404741
- Scribble cell polarity complex, DLG4-LLGL1-SCRIB variant: involved in, NAS PMID:23397623
- Scribble cell polarity complex, DLG3-LLGL1-SCRIB variant: involved in, NAS PMID:23397623
- Scribble cell polarity complex, DLG1-LLGL2-SCRIB variant: involved in, NAS PMID:23397623
- Scribble cell polarity complex, DLG5-LLGL1-SCRIB variant: involved in, NAS PMID:23397623
- Scribble cell polarity complex, DLG5-LLGL2-SCRIB variant: involved in, NAS PMID:23397623
- PAR cell polarity complex, PARD6A-PRKCI variant: involved in, IDA PMID:11257119
- Scribble cell polarity complex, DLG2-LLGL2-SCRIB variant: involved in, NAS PMID:23397623
- Scribble cell polarity complex, DLG3-LLGL2-SCRIB variant: involved in, NAS PMID:23397623
- CRUMBS3-PALS1-PATJ cell polarity complex: involved in, NAS PMID:19625503
- Scribble cell polarity complex, DLG1-LLGL1-SCRIB variant: involved in, NAS PMID:23397623
- CRUMBS1-PALS1-PATJ cell polarity complex: involved in, NAS PMID:28424578
- Scribble cell polarity complex, DLG4-LLGL2-SCRIB variant: involved in, NAS PMID:23397623

Further genes annotated to more specific terms (12):
- ANK1 (ankyrin 1)
- CAMSAP3 (calmodulin regulated spectrin associated protein family member 3)
- CDC42 (cell division cycle 42)
- MSN (moesin)
- MYO9A (myosin IXA)
- NHERF1 (NHERF family PDZ scaffold protein 1)
- OPHN1 (oligophrenin 1)
- PDCD6IP (programmed cell death 6 interacting protein)
- RHOA (ras homolog family member A)
- SH3BP1 (SH3 domain binding protein 1)
- SYNE4 (spectrin repeat containing nuclear envelope family member 4)
- WDR1 (WD repeat domain 1)
